Relations of Saccharomyces cerevisiae HEM1 in curated interaction databases, through Pathway Commons

HEM1 interacts with ACO1 (IntAct) [PMID 22034500]; ADH2 (IntAct) [PMID 22034500]; ADH3 (IntAct) [PMID 22034500]; BAT1 (IntAct) [PMID 22034500]; BAT2 (IntAct) [PMID 22034500]; ENO1 (IntAct) [PMID 22034500]; IDH1 (IntAct) [PMID 22034500]; IDH2 (IntAct) [PMID 22034500]; LEU1 (IntAct) [PMID 22034500]; MDH1 (IntAct) [PMID 22034500]; MRM1 (IntAct) [PMID 22034500]; MRP1 (IntAct) [PMID 22034500]; MRPL15 (IntAct) [PMID 22034500]; MRPL17 (IntAct) [PMID 22034500]; MRPL23 (IntAct) [PMID 22034500]; MRPL28 (IntAct) [PMID 22034500]; MRPL3 (IntAct) [PMID 22034500]; MRPL35 (IntAct) [PMID 22034500]; MRPL49 (IntAct) [PMID 22034500]; MRPL51 (IntAct) [PMID 22034500]; MRPS35 (IntAct) [PMID 22034500]; MRPS9 (IntAct) [PMID 22034500]; PGK1 (IntAct) [PMID 22034500]; RPL13A (IntAct) [PMID 22034500]; RPL32 (IntAct) [PMID 22034500].
HEM1 interacts with RPS5 (IntAct) [PMID 22034500]; SDH1 (IntAct) [PMID 22034500]; SSA2 (IntAct) [PMID 16429126, 22034500]; TIF1 (IntAct) [PMID 22034500]; TPI1 (IntAct) [PMID 22034500].